# positive regulation of MyD88-dependent toll-like receptor signaling pathway

Organism: Xenopus tropicalis
Source: Gene Ontology annotations
Aspect: biological process
Evidence codes: ISS sequence or structural similarity

Any process that activates or increases the frequency, rate, or extent of MyD88-dependent toll-like receptor signaling pathway.

Genes annotated directly (1):
- ccdc134 (coiled-coil domain containing 134): acts upstream of or within, ISS

Identifier: GO:0034126
Synonyms: positive regulation of MyD88-dependent TLR signaling pathway; positive regulation of MyD88-dependent toll-like receptor signalling pathway
Parent terms: is a positive regulation of toll-like receptor signaling pathway; is a regulation of MyD88-dependent toll-like receptor signaling pathway
Regulates: positively regulates MyD88-dependent toll-like receptor signaling pathway
